Organism: Homo sapiens
Source: Enrichr library BioPlex 2017
Set type: proteins that physically interact with the named protein or belong to its complex
Resource: http://bioplex.hms.harvard.edu/

Genes (13):
BTNL8 CPA2 CST9 LGALS8 LGALS9 NAAA PON2 PRSS2 PTCH1 PTPRK SCGB2A2 ST8SIA4 TAFA4

Gene set: ITGA4
